Organism: Mus musculus
Source: Gene Ontology annotations
Aspect: biological process
Evidence codes: IBA biological aspect of ancestor; IEA electronic annotation; IMP mutant phenotype; ISO sequence orthology

Genes annotated directly (8):
- Ano6 (anoctamin 6): acts upstream of or within, IMP (occurs in skeleton) PMID:22936354
- Ccdc154 (coiled-coil domain containing 154): acts upstream of or within, IMP PMID:20121924 | involved in, IBA
- Enpp1 (ectonucleotide pyrophosphatase/phosphodiesterase 1): involved in, IMP PMID:22359666; IMP (occurs in tibia) PMID:22359666; IMP (occurs in vertebra) PMID:22359666; IMP (occurs in bone marrow) PMID:25260930; 1 more
- Ift80 (intraflagellar transport 80): acts upstream of or within, IMP (occurs in bone) PMID:26996322
- Igf1 (insulin-like growth factor 1): involved in, IEA; ISO
- Lep (leptin): involved in, ISO; IEA
- Phospho1 (phosphatase, orphan 1): acts upstream of or within, IMP (occurs in tibia) PMID:21272676; IMP (occurs in femur) PMID:21272676 | involved in, IBA
- Snx10 (sorting nexin 10): acts upstream of or within, IMP (occurs in compact bone) PMID:25811986

GO term: bone mineralization involved in bone maturation
The deposition of hydroxyapatite, involved in the progression of the skeleton from its formation to its mature state.
Identifier: GO:0035630
Parent terms: is a bone mineralization; part of ossification involved in bone maturation
